# regulation of endocytic recycling (GO:2001135)

Organism: Drosophila melanogaster
Source: FlyEnrichr library GO Biological Process GeneRIF Predicted zscore
Set type: genes predicted for the term from their co-expression with genes already linked to it

Genes (43):
mTor, Dhc64C, Sara, mei-41, DIP2, Itpr, wnd, rod, DCP2, Fak, tefu, msps, cnk, mib1, Dark, Nipped-A, Uggt, Wnt5, Dcr-1, kto, hyd, Kdm2, enok, disp, par-1,
Map205, pds5, RhoGEF2, Hem, Apc, rictor, gig, Slik, Polr2A, Csk, Sos, Src42A, babo, Rok, PDZ-GEF, Tnks, kug, Ge-1
